Curated Gene Ontology annotations of one organism (part 1 of 4)
Evidence codes: EXP inferred from experiment; IC inferred by curator; IDA direct assay; IMP mutant phenotype; IPI physical interaction; ISS sequence or structural similarity; ND no data

1-alkyl-2-acetylglycerophosphocholine esterase complex (cellular component, GO:0008247)
- pafah1b1-2 (Lissencephaly-1 homolog B): part of, ISS
- pafah1b1-1 (Lissencephaly-1 homolog A): part of, ISS

BAT3 complex (cellular component, GO:0071818)
- get4 (Golgi to ER traffic protein 4 homolog): part of, ISS
- ubl4aa (Ubiquitin-like protein 4A-A): part of, ISS
- ubl4ab (Ubiquitin-like protein 4A-B): part of, ISS

BRCA1-A complex (cellular component, GO:0070531)
- brcc3 (Lys-63-specific deubiquitinase BRCC36): part of, ISS
- abraxas1 (BRCA1-A complex subunit Abraxas 1): part of, ISS

BRISC complex (cellular component, GO:0070552)
- brcc3: part of, ISS

Cul3-RING ubiquitin ligase complex (cellular component, GO:0031463)
- rbx1 (E3 ubiquitin-protein ligase RBX1): part of, ISS

Cul4A-RING E3 ubiquitin ligase complex (cellular component, GO:0031464)
- rbx1: part of, ISS

Cul4B-RING E3 ubiquitin ligase complex (cellular component, GO:0031465)
- rbx1: part of, ISS

Cul7-RING ubiquitin ligase complex (cellular component, GO:0031467)
- rbx1: part of, ISS

EMC complex (cellular component, GO:0072546)
- emc4 (ER membrane protein complex subunit 4): part of, ISS

FHF complex (cellular component, GO:0070695)
- aktip (AKT-interacting protein): part of, ISS

Golgi apparatus (cellular component, GO:0005794)
- AGAL (Alpha-galactosidase): located in, ISS
- calub (Calumenin-B): located in, ISS
- ARL1 (ADP-ribosylation factor-like protein 1): located in, ISS
- calua (Calumenin-A): located in, ISS

Golgi membrane (cellular component, GO:0000139)
- gpr89 (Golgi pH regulator): located in, ISS

MCM complex (cellular component, GO:0042555)
- mcmbp (Mini-chromosome maintenance complex-binding protein): colocalizes with, ISS

P-body (cellular component, GO:0000932)
- pnrc2 (Proline-rich nuclear receptor coactivator 2): located in, ISS

PeBoW complex (cellular component, GO:0070545)
- pes1 (Pescadillo homolog): part of, ISS
- wdr12 (Ribosome biogenesis protein wdr12): part of, ISS

Ragulator complex (cellular component, GO:0071986)
- lamtor2 (Ragulator complex protein LAMTOR2): part of, ISS

SAGA complex (cellular component, GO:0000124)
- eny2-2 (Transcription and mRNA export factor ENY2-2): part of, ISS
- eny2-1 (Transcription and mRNA export factor ENY2-1): part of, ISS

SCF ubiquitin ligase complex (cellular component, GO:0019005)
- rbx1: part of, ISS
- fbxl15 (F-box/LRR-repeat protein 15): part of, ISS
- fbxl5 (F-box/LRR-repeat protein 5): part of, ISS

SOSS complex (cellular component, GO:0070876)
- inip (SOSS complex subunit C): part of, ISS

Swi5-Sfr1 complex (cellular component, GO:0032798)
- swi5 (DNA repair protein SWI5 homolog): part of, ISS

U2-type catalytic step 1 spliceosome (cellular component, GO:0071006)
- eif4a3 (Eukaryotic initiation factor 4A-III): part of, ISS
- rbm8a (RNA-binding protein 8A): part of, ISS

WASH complex (cellular component, GO:0071203)
- washc3 (WASH complex subunit 3): part of, ISS

actin cytoskeleton (cellular component, GO:0015629)
- actb (Actin, cytoplasmic 1): located in, ISS

apical part of cell (cellular component, GO:0045177)
- CRFa (Prolactin-releasing peptide C-RFamide): located in, IDA PMID:16557384
- AQP1 (Aquaporin-1): located in, IDA (part of nephron tubule epithelium) PMID:25491777

apical plasma membrane (cellular component, GO:0016324)
- A0A0K0LT60 (Lens fiber major intrinsic protein): located in, IDA (part of pronephric duct; part of epithelial cell; part of mucus secreting cell) PMID:27153052
- VATA (H(+)-transporting two-sector ATPase): located in, ISS
- A0A0K0LTP0 (Lens fiber major intrinsic protein): located in, IDA (part of pronephric duct; part of epithelial cell; part of mucus secreting cell) PMID:27153052
- A0A0K0LT76 (Aquaporin-0a2): located in, IDA (part of pronephric duct; part of epithelial cell; part of mucus secreting cell) PMID:27153052
- AQPA (Aquaporin FA-CHIP): located in, IDA (part of nephron tubule epithelium) PMID:25491777
- cfap126 (Protein Flattop): located in, ISS

axolemma (cellular component, GO:0030673)
- O93460 (nitric-oxide synthase (NADPH)): located in, IDA (part of neuron; part of dorsal plus ventral thalamus) PMID:9037395

axon (cellular component, GO:0030424)
- CRFa: located in, IDA (part of valvula cerebelli) PMID:16557384
- PRVB2 (Parvalbumin): located in, ISS (part of Purkinje cell; part of vestibulolateralis lobe)
- Q91483 (Parvalbumin beta 2): located in, ISS (part of Purkinje cell; part of vestibulolateralis lobe)

axon terminus (cellular component, GO:0043679)
- PRVB2: located in, ISS (part of Purkinje cell)
- Q91483: located in, ISS (part of Purkinje cell)

axonemal microtubule (cellular component, GO:0005879)
- pierce1 (Piercer of microtubule wall 1 protein): located in, ISS
- cfap126: located in, ISS

basal part of cell (cellular component, GO:0045178)
- AQPA: located in, IDA (part of nephron tubule epithelium) PMID:25491777

basal plasma membrane (cellular component, GO:0009925)
- A0A0K0LT60: located in, IDA (part of epithelial cell; part of kidney; part of epithelial cell; part of intestine; part of skin epidermis) PMID:27153052
- CP1A1 (Cytochrome P450 1A): located in, ISS (part of hepatocyte; part of liver perisinusoidal space)
- CYP1A (Cytochrome P450 1A): located in, ISS (part of hepatocyte; part of liver perisinusoidal space)
- A0A0K0LTP0: located in, IDA (part of epithelial cell; part of kidney; part of epithelial cell; part of intestine; part of skin epidermis) PMID:27153052
- Q90XP1 (Cytochrome P450 1A): located in, ISS (part of hepatocyte; part of liver perisinusoidal space)
- A0A0K0LT76: located in, IDA (part of epithelial cell; part of kidney; part of epithelial cell; part of intestine; part of skin epidermis) PMID:27153052

basolateral part of cell (cellular component, GO:1990794)
- AQP8 (Aquaporin-8): located in, IDA (part of nephron tubule) PMID:25491777

basolateral plasma membrane (cellular component, GO:0016323)
- NKCC1a (Na/K/2Cl co-transporter): located in, IDA (part of gill filament; part of gill lamella) PMID:11353691
- A0A0K0LT60: located in, IDA (part of stratum basale of epidermis; part of mucus secreting cell) PMID:27153052
- NAKa1c (Sodium/potassium-transporting ATPase subunit alpha): located in, IDA (part of enterocyte) PMID:25263190
- ATP1A1C/ii (Na,K-ATPase alpha subunit isoform 1c/ii): located in, IDA (part of enterocyte) PMID:25263190
- ATP1A1A (Na,K-ATPase alpha subunit isoform 1a): located in, IDA (part of enterocyte) PMID:25263190; located in, IDA (part of ionocyte; part of gill filament; part of gill lamella) PMID:19946077
- ATP1A1B/ii (Na,K-ATPase alpha subunit isoform 1b/ii): located in, IDA (part of enterocyte) PMID:25263190
- ATP1A1 (Sodium/potassium-transporting ATPase subunit alpha): located in, IDA (part of enterocyte) PMID:25263190; located in, IDA (part of ionocyte; part of gill filament; part of gill lamella) PMID:19946077
- NAKa1a (Sodium/potassium-transporting ATPase subunit alpha): located in, IDA (part of enterocyte) PMID:25263190
- AT1A1 (Sodium/potassium-transporting ATPase subunit alpha): located in, IDA (part of epithelial cell; part of kidney; part of enterocyte of epithelium of large intestine; part of ionocyte) PMID:27153052; located in, IDA (part of enterocyte; part of intestinal brush border layer) PMID:23868847
- A0A0K0LTP0: located in, IDA (part of stratum basale of epidermis; part of mucus secreting cell) PMID:27153052
- A0A0K0LT76: located in, IDA (part of stratum basale of epidermis; part of mucus secreting cell) PMID:27153052
- ATP1A1B/i (Na,K-ATPase alpha subunit isoform 1b/i): located in, IDA (part of enterocyte) PMID:25263190; located in, IDA (part of ionocyte; part of gill filament; part of gill lamella) PMID:19946077
- aqp8ab (Aquaporin 8ab): located in, IDA (part of enterocyte; part of intestinal brush border layer) PMID:23868847

bicellular tight junction (cellular component, GO:0005923)
- CLD4 (Claudin-4): located in, IDA (part of gill filament; part of gill lamella) PMID:21975646

brush border membrane (cellular component, GO:0031526)
- AQP8: located in, IDA (part of goblet cell; part of jejunum) PMID:23868847
- AQP1: located in, IDA (part of intestine) PMID:21941512
- AQPA: located in, IDA (part of intestine) PMID:21941512
- FABPI (Cytosolic fatty-acid binding proteins domain-containing protein): located in, IDA (part of enterocyte; part of ileum) PMID:23000355
- aqp8ab: located in, IDA (part of intestine) PMID:21941512

cell body (cellular component, GO:0044297)
- CRFa: located in, IDA (part of cerebellum) PMID:16557384

cell body fiber (cellular component, GO:0070852)
- CRFa: located in, IDA (part of hypothalamus) PMID:16557384

cell periphery (cellular component, GO:0071944)
- Q78AW6 (Cardiac peptide): located in, IDA (part of muscle cell; part of cardiac atrium; part of muscle cell; part of cardiac ventricle) PMID:11121292
- Q9YGJ1 (Cardiac hormone): located in, IDA (part of muscle cell; part of cardiac atrium; part of muscle cell; part of cardiac ventricle) PMID:11121292

cell surface (cellular component, GO:0009986)
- O93460: located in, IDA (part of neuron; part of caudal tuberal nucleus; part of superior colliculus; part of neuron) PMID:9037395

cellular_component (cellular component, GO:0005575)
- elovl4 (Elongation of very long chain fatty acids protein 4): is active in, ND
- IRF-3 (IRF tryptophan pentad repeat domain-containing protein): is active in, ND
- Q9W6Q7 (Glycoprotein hormone subunit beta domain-containing protein): is active in, ND
- D2D0D7 (Interferon-gamma): is active in, ND
- SOCS2a (Suppressor of cytokine signaling 2): is active in, ND
- B6CBU8 (IRF tryptophan pentad repeat domain-containing protein): is active in, ND
- S5RRC4 (Tyrosine-protein kinase): is active in, ND
- p47phox (NADPH oxidase cytosolic protein): is active in, ND
- CISH (Cytokine-inducible SH2-containing protein): is active in, ND
- SPD2A (SH3 and PX domain-containing protein 2A): is active in, ND
- GTHB2 (Glycoprotein hormone subunit beta domain-containing protein): is active in, ND
- IRF2 (Interferon regulatory factor): is active in, ND
- S5RNB2 (Tyrosine-protein kinase): is active in, ND
- B7SVK1 (IFNc2): is active in, ND
- S5R5H7 (FERM domain-containing protein): is active in, ND
- ELOVL5 (Elongation of very long chain fatty acids protein 5): is active in, ND
- B7SVK0 (IFNb2): is active in, ND
- B7SVJ8 (IFNb1): is active in, ND
- S5RA51 (FERM domain-containing protein): is active in, ND
- IRF-2 (Interferon regulatory factor): is active in, ND
- IRF7 (IRF tryptophan pentad repeat domain-containing protein): is active in, ND
- LOC123741673 (Interferon a3-like): is active in, ND
- IRF3 (IRF tryptophan pentad repeat domain-containing protein): is active in, ND
- P84408 (Histone H1): is active in, ND
- SOCS2b (Suppressor of cytokine signaling 2): is active in, ND
- TLR9 (TIR domain-containing protein): is active in, ND
- AT1A1: is active in, ND
- S5R2L7 (Tyrosine-protein kinase): is active in, ND
- K4L8I3 (IFNb): is active in, ND
- IRF-7B (IRF tryptophan pentad repeat domain-containing protein): is active in, ND
- ELOVL2 (Elongation of very long chain fatty acids protein 2): is active in, ND
- LOC123723647 (Interferon alpha-2-like): is active in, ND
- LOC123741677 (Interferon alpha-2-like): is active in, ND

ciliary basal body (cellular component, GO:0036064)
- cfap126: located in, ISS

ciliary plasm (cellular component, GO:0097014)
- GSTP1 (Glutathione S-transferase): located in, ISS (part of olfactory receptor cell)

cilium (cellular component, GO:0005929)
- cfap126: located in, ISS

cortical granule (cellular component, GO:0060473)
- E3UBG7 (TGF-beta family profile domain-containing protein): located in, IDA (part of ovary; part of oocyte) PMID:23391703
- SAL (SUEL-type lectin domain-containing protein): located in, ISS
- Q5XZF0 (TGF-beta family profile domain-containing protein): located in, IDA (part of ovary; part of oocyte) PMID:23391703

cytoplasm (cellular component, GO:0005737)
- NKCC1a: located in, IDA (part of gill filament; part of gill lamella) PMID:11353691
- CLD4: located in, IDA PMID:21975646
- CRFa: located in, IDA (part of blood; part of neutrophil; part of monocyte; part of head kidney; part of neutrophil) PMID:22578983
- katna1 (Katanin p60 ATPase-containing subunit A1): located in, ISS
- tollip (Toll-interacting protein): located in, ISS
- ENO3 (Beta-enolase): located in, ISS
- ncbp2 (Nuclear cap-binding protein subunit 2): located in, ISS
- ROA0 (RRM domain-containing protein): located in, IMP (part of mononuclear phagocyte; part of head kidney) PMID:23452377
- ran (GTP-binding nuclear protein Ran): located in, ISS
- rpl18a (Large ribosomal subunit protein eL20): located in, ISS
- ATP1A1A: located in, IDA (part of ionocyte; part of gill filament; part of gill lamella) PMID:19946077
- C6KE15 (Glucocorticoid receptor): located in, ISS
- EI2BE (Translation initiation factor eIF2B subunit epsilon): located in, ISS
- EI2BG (Translation initiation factor eIF2B subunit gamma): located in, ISS
- STAT1 (STAT transcription factor protein interaction domain-containing protein): located in, IDA PMID:25379383; located in, IDA (part of head kidney; part of leukocyte) PMID:20353564; located in, IMP PMID:24582990
- pym1b (Partner of Y14 and mago B): located in, ISS
- AGAL: located in, ISS
- STAT1a (Signal transducer and activator of transcription): located in, IDA PMID:25379383; located in, IDA (part of head kidney; part of leukocyte) PMID:20353564
- LOC106584303 (Kininogen): located in, IDA PMID:12397376
- CATB (Cathepsin B): located in, IDA (part of epithelial cell; part of proximal tubule; part of interstitial tissue) PMID:12397376
- ATP1A1: located in, IDA (part of ionocyte; part of gill filament; part of gill lamella) PMID:19946077
- eif4a3: located in, ISS
- ncbp1 (Nuclear cap-binding protein subunit 1): located in, ISS
- U5KQR2 (Histidine kinase/HSP90-like ATPase domain-containing protein): located in, ISS (part of liver)
- HSP70 (Heat shock 70 kDa protein): located in, ISS (part of liver)
- brcc3: located in, ISS
- X2KK07 (Signal transducer and activator of transcription): located in, IDA PMID:25379383
- CRIP1 (LIM zinc-binding domain-containing protein): located in, ISS
- SBDS (Ribosome maturation protein SBDS): located in, ISS
- rpl18 (Large ribosomal subunit protein eL18): located in, ISS
- rbm8a: located in, ISS
- A7LH49 (Signal transducer and activator of transcription): located in, IDA PMID:25379383; located in, IDA (part of head kidney; part of leukocyte) PMID:20353564
- S6A19 (Transporter): located in, IDA PMID:27255547
- magoh (Protein mago nashi homolog): located in, ISS
- STAT3 (SH2 domain-containing protein): located in, IDA PMID:25379383
- X2KN52 (Signal transducer and activator of transcription): located in, IDA PMID:25379383
- CP1A1: located in, ISS (part of hepatocyte; part of cholangiocyte)
- UNC93B1: located in, IDA PMID:25576824
- CYP1A: located in, ISS (part of hepatocyte; part of cholangiocyte)
- ARL1: located in, ISS
- hsp90 beta (Histidine kinase/HSP90-like ATPase domain-containing protein): located in, ISS (part of liver)
- IRF9 (IRF tryptophan pentad repeat domain-containing protein): located in, IDA PMID:25379383
- CATL1 (Cathepsin L1): located in, IDA (part of epithelial cell; part of proximal tubule; part of interstitial tissue; part of macrophage; part of spleen) PMID:12397376
- Q90XP1: located in, ISS (part of hepatocyte; part of cholangiocyte)
- ufm1 (Ubiquitin-fold modifier 1): located in, ISS
- salarin (Cystein proteinase inhibitor protein salarin): located in, IDA (part of dermis connective tissue; part of kidney capillary; part of interstitial tissue; part of nephron tubule epithelium; part of hepatocyte) PMID:12397376
- AQPA: located in, IDA (part of nephron tubule epithelium) PMID:25491777
- CP3AR (Cytochrome P450 3A): located in, ISS (part of cardiac stomach; part of pyloric stomach; part of vent; part of enterocyte; part of hepatocyte)
- RASK (small monomeric GTPase): located in, ISS
- pierce1: located in, ISS
- SOCS1 (Suppressor of cytokine signaling 1): located in, IMP PMID:24582990
- FABPI: located in, IDA (part of glandular epithelial cell of stomach; part of head kidney; part of liver; part of spleen) PMID:23000355
- rbx1: located in, ISS
- O93460: located in, IDA (part of neuron; part of caudal tuberal nucleus; part of superior colliculus; part of neuron) PMID:9037395
- fbxl15: located in, ISS
- PE2R4 (Prostaglandin E2 receptor EP4 subtype): located in, IDA (part of skin epidermis; part of lamina propria; part of intestine; part of white pulp of spleen; part of bile duct) PMID:25307202
- usp12 (Ubiquitin carboxyl-terminal hydrolase 12): located in, ISS
- STAT2 (Signal transducer and activator of transcription): located in, IDA PMID:25379383
- ATP1A1B/i: located in, IDA (part of ionocyte; part of gill filament; part of gill lamella) PMID:19946077
- casp3 (Caspase-3): located in, IDA (part of bulbus arteriosus; part of endothelial cell) PMID:26873875
- PKZ (DsRNA activated Z-DNA binding protein kinase): located in, IDA PMID:18076653
- rps3a (Small ribosomal subunit protein eS1): located in, ISS
- pym1a (Partner of Y14 and mago A): located in, ISS
- IF2A (Eukaryotic translation initiation factor 2 subunit 1): located in, ISS
- rps7 (Small ribosomal subunit protein eS7): located in, ISS

cytoplasmic side of apical plasma membrane (cellular component, GO:0098592)
- AQP1: located in, IDA (part of enterocyte) PMID:21941512
- AQPA: located in, IDA (part of enterocyte) PMID:21941512

cytoplasmic vesicle (cellular component, GO:0031410)
- aqp8aa1 (Aquaporin-4): located in, IDA (part of hepatocyte) PMID:23868847

cytoplasmic vesicle membrane (cellular component, GO:0030659)
- zpld1 (Zona pellucida-like domain-containing protein 1): located in, IDA (part of apex of cochlea) PMID:25369234

cytoskeleton (cellular component, GO:0005856)
- ACTB (Actin, cytoplasmic 1): located in, ISS

cytosol (cellular component, GO:0005829)
- get4: located in, ISS
- pter (N-acetyltaurine hydrolase): is active in, ISS
- ubl4aa: located in, ISS
- rnf146 (E3 ubiquitin-protein ligase rnf146): located in, ISS
- ubl4ab: located in, ISS
- rig-I (RNA helicase): located in, IMP PMID:19474100

cytosolic [4Fe-4S] assembly targeting complex (cellular component, GO:0097361)
- ciao1a (Probable cytosolic iron-sulfur protein assembly protein ciao1-A): part of, ISS
- ciao1b (Probable cytosolic iron-sulfur protein assembly protein ciao1-B): part of, ISS

cytosolic large ribosomal subunit (cellular component, GO:0022625)
- rpl18: part of, ISS

cytosolic small ribosomal subunit (cellular component, GO:0022627)
- RS11 (Small ribosomal subunit protein uS17): part of, ISS
- LOC106588387 (Small ribosomal subunit protein uS13): part of, ISS

dendrite (cellular component, GO:0030425)
- PRVB2: located in, ISS (part of Purkinje cell; part of corpus cerebelli)
- O93460: located in, IDA (part of neuron; part of dorsal plus ventral thalamus) PMID:9037395
- Q91483: located in, ISS (part of Purkinje cell; part of corpus cerebelli)

dendritic knob (cellular component, GO:0098788)
- GSTP1: located in, ISS (part of olfactory receptor cell)

dense body (cellular component, GO:0097433)
- ACTB: located in, ISS

early endosome (cellular component, GO:0005769)
- tollip: located in, ISS

endoplasmic reticulum (cellular component, GO:0005783)
- E3UBG7: located in, IDA (part of ovary; part of oocyte) PMID:23391703
- O93460: located in, IDA (part of neuron; part of hypothalamus) PMID:9037395
- Q5XZF0: located in, IDA (part of ovary; part of oocyte) PMID:23391703

endoplasmic reticulum membrane (cellular component, GO:0005789)
- emc4: located in, ISS
- calub: located in, ISS
- calua: located in, ISS
- cisd2b (CDGSH iron-sulfur domain-containing protein 2B): located in, ISS
- cisd2a (CDGSH iron-sulfur domain-containing protein 2A): located in, ISS

endosome (cellular component, GO:0005768)
- tollip: located in, ISS

eukaryotic translation initiation factor 2B complex (cellular component, GO:0005851)
- EI2BE: part of, ISS
- EI2BG: part of, ISS

eukaryotic translation initiation factor 3 complex (cellular component, GO:0005852)
- eif3e (Eukaryotic translation initiation factor 3 subunit E): part of, ISS
- eif3h (Eukaryotic translation initiation factor 3 subunit H): part of, ISS

exon-exon junction complex (cellular component, GO:0035145)
- pym1b: part of, ISS
- pym1a: part of, ISS

extracellular exosome (cellular component, GO:0070062)
- GBLP (Small ribosomal subunit protein RACK1): located in, IDA (part of head kidney; produced by leukocyte) PMID:19665478
- ARF1 (ADP-ribosylation factor): located in, IDA (part of head kidney; produced by leukocyte) PMID:19665478
- tuba8l2 (Tubulin alpha chain): located in, IDA (part of head kidney; produced by leukocyte) PMID:19665478
- EPD (Ependymin): located in, IDA (part of head kidney; produced by leukocyte) PMID:19665478
- EF1A2 (Elongation factor 1-alpha): located in, IDA (part of head kidney; produced by leukocyte) PMID:19665478
- ANXA5 (Annexin): located in, IDA (part of head kidney; produced by leukocyte) PMID:19665478
- LDHB (L-lactate dehydrogenase): located in, IDA (part of head kidney; produced by leukocyte) PMID:19665478
- HCE1 (Metalloendopeptidase): located in, IDA (part of head kidney; produced by leukocyte) PMID:19665478
- RAP1B (Ras-related protein Rap-1b): located in, IDA (part of head kidney; produced by leukocyte) PMID:19665478
- TCPB (T-complex protein 1 subunit beta): located in, IDA (part of head kidney; produced by leukocyte) PMID:19665478
- NB5R3 (NADH-cytochrome b5 reductase): located in, IDA (part of head kidney; produced by leukocyte) PMID:19665478
- gp91phox (NADPH oxidase 2): located in, IDA (part of head kidney; produced by leukocyte) PMID:19665478
- MMP9 (Matrix metalloproteinase-9): located in, IDA (part of head kidney; produced by leukocyte) PMID:19665478
- RAB7A (Ras-related protein Rab-7a): located in, IDA (part of head kidney; produced by leukocyte) PMID:19665478
- COR1A (Coronin): located in, IDA (part of head kidney; produced by leukocyte) PMID:19665478
- PSA2 (Proteasome subunit alpha type): located in, IDA (part of head kidney; produced by leukocyte) PMID:19665478
- B5DH02 (Tubulin alpha chain): located in, IDA (part of head kidney; produced by leukocyte) PMID:19665478
- FLOT1 (Flotillin): located in, IDA (part of head kidney; produced by leukocyte) PMID:19665478
- GDIB (Rab GDP dissociation inhibitor): located in, IDA (part of head kidney; produced by leukocyte) PMID:19665478
- MMP13 (interstitial collagenase): located in, IDA (part of head kidney; produced by leukocyte) PMID:19665478
- NATTL (Jacalin-type lectin domain-containing protein): located in, IDA (part of head kidney; produced by leukocyte) PMID:19665478
- SDCB1 (PDZ domain-containing protein): located in, IDA (part of head kidney; produced by leukocyte) PMID:19665478
- arf1l (ADP-ribosylation factor): located in, IDA (part of head kidney; produced by leukocyte) PMID:19665478
- HS90B (Histidine kinase/HSP90-like ATPase domain-containing protein): located in, IDA (part of head kidney; produced by leukocyte) PMID:19665478
- G6PD (Glucose-6-phosphate 1-dehydrogenase): located in, IDA (part of head kidney; produced by leukocyte) PMID:19665478
- ANXA4 (Annexin): located in, IDA (produced by leukocyte; part of head kidney) PMID:19665478
- gnb2l1 (Small ribosomal subunit protein RACK1): located in, IDA (part of head kidney; produced by leukocyte) PMID:19665478
- arpc2 (Arp2/3 complex 34 kDa subunit): located in, IDA (part of head kidney; produced by leukocyte) PMID:19665478
- PSA5 (Proteasome subunit alpha type): located in, IDA (part of head kidney; produced by leukocyte) PMID:19665478
- GRP78 (Endoplasmic reticulum chaperone BIP): located in, IDA (part of head kidney; produced by leukocyte) PMID:19665478

extracellular matrix (cellular component, GO:0031012)
- zpld1: located in, IDA (part of apex of cochlea) PMID:25369234

extracellular region (cellular component, GO:0005576)
- LOC106607462 (Somatotropin-2): located in, IDA PMID:16861022; located in, IDA PMID:8138121; located in, IDA PMID:10882545
- GHR1 (Fibronectin type-III domain-containing protein): located in, IDA (part of blood plasma) PMID:25159100
- B2MG (Beta-2-microglobulin): located in, ISS
- Q78AW6: located in, IDA PMID:9724061
- GHRL-2 (Motilin/ghrelin-associated peptide domain-containing protein): located in, IDA PMID:20878468
- A4GUE7 (Insulin-like domain-containing protein): located in, IDA PMID:26144599; located in, IDA PMID:16861022; located in, IDA (part of blood plasma) PMID:22906423
- TRYP (trypsin): located in, IDA (part of lumen of digestive tract) PMID:24194304
- P86693 (Serum amyloid P-component): located in, IDA PMID:10220069; located in, EXP PMID:9639088
- Q9W6Q8 (Glycoprotein hormone subunit beta domain-containing protein): located in, IDA PMID:19345741
- Q98991 (Mx2 protein): located in, IDA (part of blood plasma) PMID:28119145
- AGAL: located in, ISS
- IGF-II (Insulin-like growth factor 2): located in, IDA PMID:16861022
- Q3Y4E0 (Growth hormone receptor): located in, IDA (part of blood plasma) PMID:25159100
- P84122 (Thrombin): located in, EXP PMID:15236909
- B2m (Beta-2-microglobulin): located in, ISS
- Q9YGJ1: located in, IDA PMID:9724061
- Q9DD55 (lysozyme): located in, IDA (part of blood serum) PMID:24161776
- calub: located in, ISS
- Q98992 (Mx3 protein): located in, IDA (part of blood plasma) PMID:28119145
- IFNA1 (Interferon alpha 1): located in, IDA PMID:19063917
- insulin-like growth factor I (Insulin-like domain-containing protein): located in, IDA PMID:26144599; located in, IDA PMID:16861022; located in, IDA (part of blood plasma) PMID:22906423
- gh (Somatotropin): located in, IDA (part of blood plasma) PMID:20171221; located in, IDA (part of blood plasma) PMID:25159100; located in, IDA PMID:16861022
- salarin: located in, IDA (part of skin epidermis; part of epithelial cell) PMID:12397376
- A4GUE9 (Insulin-like growth factor 2): located in, IDA PMID:16861022
- mx1 (Mx1 protein): located in, IDA (part of blood plasma) PMID:28119145
- H2A (Histone H2A): located in, ISS
- calua: located in, ISS
- gnrh3 (Progonadoliberin-3): located in, ISS
- Q29W12 (Ubiquitin-like domain-containing protein): located in, IDA (exists during cellular response to exogenous dsRNA; part of head kidney; produced by leukocyte) PMID:16697044
- AJL2 (C-type lectin domain-containing protein): located in, IDA (part of blood serum) PMID:10390051; located in, IDA (part of blood serum) PMID:10390056; located in, IDA (part of blood serum) PMID:21109028
- LOC100136588 (somatotropin precursor): located in, IDA (part of blood plasma) PMID:20171221; located in, IDA (part of blood plasma) PMID:25159100; located in, IDA PMID:16861022
- GHRL-1 (Motilin/ghrelin-associated peptide domain-containing protein): located in, IDA PMID:20878468
- nicol1 (NELL2-interacting cell ontogeny regulator 1): located in, ISS
- IGFBP-1B1 (Insulin-like growth factor-binding protein 1): located in, IDA PMID:26144599
- UBIL (Ubiquitin-like domain-containing protein): located in, IDA (exists during cellular response to exogenous dsRNA; part of head kidney; produced by leukocyte) PMID:16697044
- D6BP01 (Leptin): located in, IDA PMID:19362558

focal adhesion (cellular component, GO:0005925)
- ACTB: located in, ISS

heterochromatin (cellular component, GO:0000792)
- CP1A1: located in, ISS (part of hepatocyte)
- CYP1A: located in, ISS (part of hepatocyte)
- Q90XP1: located in, ISS (part of hepatocyte)

intracellular anatomical structure (cellular component, GO:0005622)
- aqp8aa1: located in, IDA (part of enterocyte; part of jejunum) PMID:23868847
- AQP1: located in, IDA (part of nephron tubule epithelium) PMID:25491777

late endosome (cellular component, GO:0005770)
- lamtor2: located in, ISS

late endosome membrane (cellular component, GO:0031902)
- lamtor2: located in, ISS

lateral plasma membrane (cellular component, GO:0016328)
- CLD4: located in, IDA PMID:21975646
- A0A0K0LT60: located in, IDA (part of epithelial cell; part of kidney; part of epithelial cell; part of intestine; part of skin epidermis) PMID:27153052
- A0A0K0LTP0: located in, IDA (part of epithelial cell; part of kidney; part of epithelial cell; part of intestine; part of skin epidermis) PMID:27153052
- A0A0K0LT76: located in, IDA (part of epithelial cell; part of kidney; part of epithelial cell; part of intestine; part of skin epidermis) PMID:27153052
- aqp8ab: located in, IDA (part of colon) PMID:21941512

Organism: Salmo salar
